HKGZCC
Homo sapiens, Harmonizome dataset DepMap CRISPR Gene Dependency

Intrahepatic Cholangiocarcinoma cell line (Cancer Dependency Map)

Link: https://depmap.org/portal/cell_line/ACH-001852
Set type: cell line
Association: gene-cell line associations by sensitivity of cell line to gene knockdown
Measurement: relative cell proliferation

Genes (198):
MYL12B, OSBPL11, TNS4, YIPF6, OR13C2, TBC1D2, SOX7, MAGOHB, DUSP10, ATPAF2, SNX15, CDK8, FERMT1, NCEH1, AMOTL1, OSBPL9, CYLD, STK10, MYL6, YIPF2, KIF2A, SNAI2, RBBP7, TFG, RARG,
ZNF592, CDH26, NBN, JAG1, SEMA4B, EEIG1, TGIF2, CNOT10, EIPR1, KLF10, PHF8, TP63, NRARP, PBRM1, MARK3, YBEY, VPS8, ALKBH1, FLAD1, TNKS2, CDH1, BMP2K, MIIP, PCDHA10, MED16,
CLINT1, ZNF706, PUS3, TRIT1, DISP3, PIAS1, OR2L5, KRTAP9-8, EIF4ENIF1, RFNG, CEP44, SNX19, RBM18, GTPBP10, MEA1, RNH1, CCDC51, FKBPL, DNAJC2, PRUNE1, MRRF, EIF3K, GFM2, TDP2, GSC,
TAP2, DIAPH3, MED23, ZGPAT, H2AC1, FAHD1, COQ7, TFB1M, NME6, ACTR5, ZBTB14, OR13D1, STRBP, BCLAF3, JUNB, MIXL1, EHF, CSPG4, SPATA2, PAXIP1, KDM1A, RAPGEFL1, DNPH1, ERBB3, DHX29,
OR6B2, PPP2R5C, IER3IP1, SDHAF1, KYAT3, MARK2, LSM14A, ADAT2, OR2M7, PMM2, DCPS, DAZAP1, MSANTD3, MTIF2, ITGB1, DCP2, ZC3H4, CHRNA3, CLEC18A, GLMN, ITGAE, LILRB2, PITRM1, RTN4IP1, S100A14,
TGFBRAP1, UCHL5, MRPL22, GTPBP3, UQCC2, TAX1BP3, SYNE3, NDUFA3, ZMYND8, IST1, EGFR, MRPS17, WDR4, H4C9, FXR2, DNAJB6, HEATR3, ARHGAP5, HILPDA, MATR3, NARS2, OR5T1, CCNC, RCOR1, MDH1,
UQCC1, ZNF622, C1D, NPVF, CSDE1, DOLPP1, MTERF3, DEPDC1, EXOC4, TXNIP, EIF3L, LRRC8A, GOT1, SDHAF3, DDI2, NDUFS6, TSLIG3B, ETV4, ZFP36L1, ARHGEF7, FOXRED1, NDUFAF5, CTC1, HDAC6, IFNA1,
DDX28, H4C4, STXBP3, OR7G3, GSR, VPS45, FLII, LIG3, SIRT4, ASPSCR1, PAK2, VEZT, WDR45B, MLF2, ZNF680, TNXB, MRPL20, SCYL1, POLG2, NAA35, FIS1, OR51G2, PLPPR3
